recycling endosome membrane (GO:0055038)
Caenorhabditis elegans, WormEnrichr library GO Cellular Component GeneRIF

Set type: genes linked to the term through PubMed papers that mention both

Genes (36):
alx-1 amph-1 arx-7 atg-9 ced-10 chc-1 clic-1 cnt-1 crp-1 dnpp-1 eff-1 ehbp-1 glr-1 mig-14 num-1 par-5 rab-10 rab-11.1 rab-35 rab-5 rab-6.2 rabx-5 rack-1 rei-1 rme-1
rme-8 sec-10 sma-6 snx-1 sorf-1 sorf-2 tat-1 tbc-2 uev-1 unc-108 unc-60
